Organism: Bos taurus
Source: Gene Ontology annotations
Aspect: biological process
Evidence codes: IEA electronic annotation; ISS sequence or structural similarity

Genes annotated directly (2):
- CD9 (CD9 molecule): involved in, IEA
- TGFB2 (transforming growth factor beta 2): involved in, ISS

Further genes annotated to more specific terms (10):
MBOAT7, CCL2, SUN2, DAB2IP, ADGRG1, SRGAP2, RTN4, RELN, LAMB1, CCL3

GO term: glial cell migration
The orderly movement of a glial cell, non-neuronal cells that provide support and nutrition, maintain homeostasis, form myelin, and participate in signal transmission in the nervous system.
Identifier: GO:0008347
Synonyms: glia cell migration
Parent terms: is a cell migration; part of gliogenesis
Child terms with annotated genes: telencephalon glial cell migration (8); astrocyte cell migration (2)
